Organism: Homo sapiens
Source: Enrichr library Rummagene signatures
Set type: gene sets mined from supplementary tables of open-access papers
Resource: https://rummagene.com/

Labelled down (269):
TPST2, MCCC1, CRY2, MARVELD3, SPTBN5, SMPDL3B, SMARCD2, E2F1, PLA2G10, NOSTRIN, SERPINB1, LRRK1, UBD, PALM3, TNFRSF10C, GSTA3, TM4SF1, IDE, ZBTB16, H1-0, NEDD4, KCNK15, NPAS2, CYP3A5, CYBA,
SIPA1, IL15RA, GFUS, OSBPL3, IL1R2, DDX11L8, CTDSP1, RHOD, RAF1, POU2AF1, RBPJ, OVOL1, ZNF710, TMPRSS2, MYO1C, SLC22A10, PDP1, GSTA1, KLF4, ZFHX3, GATC, EIF2AK3, GALM, PACS1, FAM107B,
SLC19A1, SHANK2, TCIM, MICB, OTX1, SGSH, YDJC, TBC1D16, SAV1, POLD1, SLC22A9, SMAGP, PLEK2, HDAC11, WDR77, IRF5, TP53I11, SPRY1, PPARD, TPD52L1, TANC1, RAB11FIP4, GSTA2, ZNF598, LRG1,
DUSP22, UBE2U, SERPINA3, TC2N, SMARCD1, IQGAP2, UGT1A6, ESRP2, LARGE1, SLC25A37, IQSEC2, GDF15, TRAF4, F2RL1, SMAD6, PSMB10, SECTM1, NET1, TJP1, GCOM1, FOSL2, PRR15, RNF144B, POLR2M, PIP5K1B,
MGAT5, ITGA6, NRG4, CHMP4C, MET, DDX11, CXCL1, TET3, TRIM31, SLC41A1, PAQR7, CA9, GULP1, TCIRG1, SP110, ERBB3, NFE2L3, CCDC69, GJB1, HLA-DMA, LGR4, VTN, SGK1, FZD5, CD24,
KIF1C, SLC22A25, TPBG, TRPM4, NEDD4L, EZH2, RIPK3, SKA3, OASL, PLA2G1B, LSR, METRNL, TMEM97, TST, TLR3, RELB, SRPK1, MTR, OCLN, ZFP36L1, PIEZO1, ITGB6, RPS6KB2, SLC16A7, CHRNA7,
FDXR, RIMS3, TSKU, LTF, HTR3A, HOMER3, MICALL1, DDX12P, TTC7A, NHSL3, CXCL2, OTUD7B, CXCL3, SP100, GSTA5, CHRFAM7A, SEL1L3, CTNND1, ORAI1, HAMP, RNASE1, ONECUT1, GYS1, PTPN14, TNFRSF10D,
GPRC5C, TK1, SMO, MAPK6, ZYX, ZNF704, JUN, OSMR, MICA, YAP1, SNX33, RRAD, SLC9A1, KLF6, WWC1, NFKB2, LGALS2, PRDM16, TCF3, KANK2, FBXO25, SAMHD1, POLR2H, SMAD1, NINJ1,
FOXC1, SPATA13, RTN4R, NR5A2, PLBD1, ITPRID2, ZMIZ2, SLC26A9, NFATC1, EIF4G1, EGFR, FA2H, E2F3, MMP14, RASGRP3, PPRC1, H6PD, EPHA1, HMGA1, MGLL, TNFRSF10A, CCN1, VWA2, MACC1, MSRA,
TMEM102, LMO4, PROX1, LYN, OTC, MYBBP1A, NDOR1, DLG3, EDN1, SEMA4G, MYZAP, RHOU, MUC1, EHD4, TNNI2, GPRC5A, DDX43, LAMP3, NGEF, DOCK5, GPR160, SLC25A15, PYGL, GNG2, ENC1,
GPC1, FBP1, TNFRSF10B, TGIF2, ITPKA, POLD4, DIAPH1, CLCF1, ODAM, EPN3, KCNQ1, MERTK, CILK1, SLC22A23, IGSF9, RAB27B, HUNK, TARBP2, REEP6

Set: PMC6547541-13059 2019 1713 MOESM2 ESM.xlsx-Eig DN-Unnamed 23
Study: PMC6547541
